# stem cell fate determination (GO:0048867)

Organism: Drosophila melanogaster
Source: FlyEnrichr library GO Biological Process 2018
Set type: genes annotated to a Gene Ontology biological process

Genes (31):
mira, Kr, pros, hkb, da, inv, Sara, insc, nub, CycE, vnd, ac, N, en, ind, run, ase, sc, grh, hb, brat, kuz, abd-A, mid, stau,
numb, pins, Dr, spen, l(1)sc, cas
